Organism: Rattus norvegicus
Source: Gene Ontology annotations
Aspect: biological process
Evidence codes: ISS sequence or structural similarity

Genes annotated directly (1):
- Plscr1 (phospholipid scramblase 1): involved in, ISS

GO term: positive regulation of DNA topoisomerase (ATP-hydrolyzing) activity
Any process that activates or increases the frequency, rate or extent of DNA topoisomerase (ATP-hydrolyzing) activity.
Identifier: GO:2000373
Synonyms: positive regulation of deoxyribonucleic topoisomerase activity; positive regulation of DNA topoisomerase IV activity; positive regulation of DNA topoisomerase type II activity; positive regulation of topoisomerase II; positive regulation of type II DNA topoisomerase activity
Parent terms: is a positive regulation of ATP-dependent activity; is a positive regulation of catalytic activity
